Disease: Combined immunodeficiency with facio-oculo-skeletal anomalies
Species: Homo sapiens
Database: Orphanet rare diseases and associated genes
Description: A rare combined immunodeficiency disorder characterized by primary immunodeficiency manifesting with repeated bacterial, viral and fungal infections, in association with neurological manifestations (hypotonia, cerebellar ataxia, myoclonic seizures), developmental delay, optic atrophy, facial dysmorphism (high forehead, hypoplastic supraorbital ridges, palpebral edema, hypertelorism, flat nasal bridge, broad nasal root and tip, anteverted nares, thin lower lip overlapped by upper lip, square chin) and skeletal anomalies (short metacarpals/metatarsals with cone-shaped epiphyses, osteopenia).
Identifier: ORPHA:221139
Parent terms: is a Syndrome with limb reduction defects; is a Multiple congenital anomalies/dysmorphic syndrome-intellectual disability; is a Genetic multiple congenital anomalies/dysmorphic syndrome-intellectual disability; is a Genetic syndrome with limb reduction defects; is a Immuno-osseous dysplasia; is a Rare disorder potentially indicated for hematopoietic stem cell transplant

Associated genes (2):
- KNSTRN (kinetochore localized astrin (SPAG5) binding protein): disease-causing germline mutation(s), PMID:29180244
- PIK3CD (phosphatidylinositol-4,5-bisphosphate 3-kinase catalytic subunit delta): disease-causing germline mutation(s), PMID:29180244
